# GOBP_REGULATION_OF_PEPTIDASE_ACTIVITY

Organism: Homo sapiens
Source: MSigDB 2026.2.Hs, GO biological process

regulation of peptidase activity

Members (23):
CRB2, PRELID1, RCN3, SERPINB1, TIMP2, A2ML1, EPPIN, VSIR, PSENEN, TIMP1, SPOCK3, SVBP, FETUB, SERPINB8, CR1, ECM1, TANK, MMP2, PRSS22, GRN, SEMG1, SEMG2, SERPINB13

Exact source: GO:0052547
